Organism: Drosophila melanogaster
Source: FlyEnrichr library GO Biological Process GeneRIF Predicted zscore
Set type: genes predicted for the term from their co-expression with genes already linked to it

Genes (70):
- Sema2b (Semaphorin 2b)
- rg (rugose)
- Dll (Distal-less)
- AGO1 (Argonaute-1)
- Syt1 (Synaptotagmin 1)
- chn (charlatan)
- Lar (Leukocyte-antigen-related-like)
- TBPH (TAR DNA-binding protein-43 homolog)
- noc (no ocelli)
- esn (espinas)
- RabX4 (RabX4)
- sano (serrano)
- tow (target of wingless)
- EcR (Ecdysone receptor)
- Psi (P-element somatic inhibitor)
- Toll-6 (Toll-6)
- B-H1 (BarH1)
- pan (pangolin)
- Cadps (Calcium-dependent secretion activator)
- Eip75B (Ecdysone-induced protein 75B)
- comm (commissureless)
- Fife (fife)
- Cip4 (Cdc42-interacting protein 4)
- tutl (turtle)
- shakB (shaking B)
- kn (knot)
- hbs (hibris)
- cpo (couch potato)
- sdt (stardust)
- ab (abrupt)
- drl (derailed)
- hth (homothorax)
- Ten-a (Tenascin accessory)
- tara (taranis)
- Cyp6g2 (Cytochrome P450 6g2)
- ths (thisbe)
- csw (corkscrew)
- elav (embryonic lethal abnormal vision)
- elB (elbow B)
- side (sidestep)
- brp (bruchpilot)
- ed (echinoid)
- grn (grain)
- eyg (eyegone)
- ogre (optic ganglion reduced)
- Sdc (Syndecan)
- Rbfox1 (RNA-binding Fox protein 1)
- wnd (wallenda)
- RhoGAPp190 (Rho GTPase activating protein p190)
- gogo (golden goal)
- Nrg (Neuroglian)
- dally (division abnormally delayed)
- Sema1a (Semaphorin 1a)
- ewg (erect wing)
- Mmp2 (Matrix metalloproteinase 2)
- Dscam2 (Down syndrome cell adhesion molecule 2)
- Rbp (RIM-binding protein)
- Nlg2 (Neuroligin 2)
- ss (spineless)
- fz2 (frizzled 2)
- Syx1A (Syntaxin 1A)
- fred (friend of echinoid)
- Galphao (G protein alpha subunit o)
- rk (rickets)
- Ggamma1 (G protein gamma subunit 1)
- Hr3 (Hormone receptor 3)
- sns (sticks and stones)
- sgg (shaggy)
- stan (starry night)
- Fas3 (Fasciclin 3)

Set: action potential (GO:0001508)
